Organism: Homo sapiens
Source: DGIdb

Targets (5):
- PIK3C3 (phosphatidylinositol 3-kinase catalytic subunit type 3): inhibitor; GuideToPharmacology
- PIK3CA (phosphatidylinositol-4,5-bisphosphate 3-kinase catalytic subunit alpha): inhibitor; GuideToPharmacology
- PIK3CB (phosphatidylinositol-4,5-bisphosphate 3-kinase catalytic subunit beta): inhibitor; GuideToPharmacology
- PIK3CD (phosphatidylinositol-4,5-bisphosphate 3-kinase catalytic subunit delta): inhibitor; GuideToPharmacology
- PIK3CG (phosphatidylinositol-4,5-bisphosphate 3-kinase catalytic subunit gamma): inhibitor; GuideToPharmacology

Compound: COMPOUND 41 [PMID: 31855425]
